Organism: Dictyostelium discoideum
Source: Gene Ontology annotations
Aspect: biological process
Evidence codes: IMP mutant phenotype

Genes annotated directly (4):
- DDB_G0281669 (hypothetical protein): acts upstream of or within, IMP PMID:22307974
- myoM (Rac guanyl-nucleotide exchange factor): acts upstream of or within, IMP PMID:11208126
- forH (actin binding protein): acts upstream of or within, IMP PMID:20057961
- DDB_G0272368 (hypothetical protein): acts upstream of or within, IMP PMID:22809629

Further genes annotated to more specific terms (29):
rasC, scrA, corB, abpE-2, gcA, pirA, gbpD, pkgB, wipA, abiA, DDB_G0285967, phdA, wasA, sglA, hspc300, myoB, pikB, abpC, pikA, sgcA, abpE-1, myoA, regA, mhcA, acaA,
DDB_G0272811, pten, myoF, pkbA

GO term: pseudopodium organization
A process that is carried out at the cellular level which results in the assembly, arrangement of constituent parts, or disassembly of a pseudopodium, a temporary protrusion or retractile process of a cell, associated with cellular movement.
Identifier: GO:0031268
Synonyms: pseudopodium organisation
Parent terms: is a plasma membrane bounded cell projection organization
Child terms with annotated genes: pseudopodium assembly (19); pseudopodium retraction (10)
